SKI (SKI proto-oncogene)
Homo sapiens, ChEA3 tissue library, innate immunity

Content: genes co-expressed with the factor in samples of this tissue

Co-expressed genes (300):
ABL1 MEX3B KCTD15 SOCS7 CLSTN1 ARHGAP35 PRRC2B CMIP PCBP2 MTA1 FAM168B ZBTB12 CTIF LSM14B MSL1 GNB1 EFNB1 CMTM4 BCL9 ALKBH5 EVI5L DLG4 SEPTIN2 YLPM1 TM9SF3
DYNLL2 FAM168A PIK3R2 MEX3D IDS SPIN1 ADGRL1 PIP4K2B PKD1 PREPL AP2B1 DTNA SEC63 SMARCC2 USP22 KDM3A UNC119B SOX12 HNRNPUL2-BSCL2 RAB11FIP3 ZFYVE9 ARHGAP39 SPTAN1 PPP2R5E NR2F2
BACE1 IRS1 LGR4 SYT11 GPRASP2 CLIP3 ZNF664 LSM14A RABGAP1 ABCA3 NFIX NUDT3 EIF4G3 CIZ1 FBXO11 PCGF2 ZMYND11 MTSS2 DZIP1 SCRN1 JAM3 GNAS RTL6 SV2A FMN2
PAFAH1B1 GRIK5 FRMD4A YWHAH TMTC2 TNRC18 AKT1 KIF3C SMARCA4 NLGN2 AGAP1 YWHAG CPE DENND2B NLGN3 CDC42BPA EN2 DLG5 YES1 PARD3 SOBP RSF1 STX1B DAG1 RTN3
YAP1 RAB6B DYNC1LI2 TRIOBP ZMYM2 IL17D AMOTL1 NDFIP1 IGDCC4 KAT6B ZC3H13 CASTOR3P WASF3 PHF2 SALL2 CBX1 TCF3 CLSTN3 ADGRB2 ADD1 TUSC3 B4GALNT4 NCKAP1 SGCE FUBP3
ANTXR1 NCAM2 PCDHGB6 MAPK8IP1 VGLL4 FGF11 MEX3A LLGL1 DPYSL4 TTC3 MID1 ZNF423 CASC3 SH3BP4 ZNF532 PTPN13 SNAP91 DOCK1 IFT140 GSE1 B4GAT1 TCAF1 SLC25A36 BCR PABPC1
CACNG4 CORO2B DPYSL5 ZNF536 DBN1 LRP6 PAX3 PJA2 ABI2 SETD5 FAM171B POU3F3 FAM171A1 KAZN NFASC NRCAM PDZRN3 STK36 CRMP1 STXBP1 PTPN11 MEGF8 CASD1 DAB2IP NYAP1
KDM5B ARHGEF25 EFNB2 LRRC4B RBFOX2 SLAIN1 DOK4 MLLT11 ANKRD11 FAM199X PCDH10 NAP1L3 MYH10 ZNF711 PCDHGB4 YWHAE SGCB CAP2 CHST10 CELSR2 ADCY6 AXIN2 PLCG1 SPTBN1 CDH2
BOD1L1 SERINC1 PCDH7 UBE3A VAT1L TCEAL7 ZNF853 MAGED4B KIF1A CHN1 GOLGA2P7 KIF5A DCHS1 ATCAY SIPA1L2 JPH4 MAGI1 CACHD1 VANGL2 TMEM200C PTPRF ADGRL2 CDC42BPB CACNG7 ZIC4
CACNA1C SOX2 ABAT DHX40 GSK3B NETO2 FGFR1 DCLK2 TP53BP1 PTPRD DNALI1 SDK1 SEMA6A MPRIP CNN3 NEO1 PNMA8A PPFIA3 TSPYL4 PLXNA2 B3GALNT1 TNKS PRICKLE2 CHD3 TOP2B
RAB3A BSN DDR1 EFNB3 MAGED4 PGAP4 NF1 CELSR3 SYT13 GNAO1 NDRG4 MBOAT2 FHL1 PEG3 SEPTIN11 TRIM9 KDM3B ZIC1 ANK2 BRSK1 MAP9 FBXL7 PSD2 SS18L1 ATRX
ERC1 GPRC5B DAB1 MCF2L NLGN4X DDAH1 CNTFR TRPC1 MPP2 SORBS1 TEAD1 CRB2 GOLM1 APLP1 CADM2 SNPH ADAM23 PODXL2 BICD1 SPRY1 WASF1 PCDHB2 L1CAM TOX3 KIAA1549L
